uveal coloboma-cleft lip and palate-intellectual disability
Homo sapiens, Alliance of Genome Resources disease annotations

A syndrome characterized by uveal coloboma and variable degrees of orofacial clefting, intellectual disability, and hearing impairment that has material basis in heterozygous mutation in YAP1 on 11q22.1.

Identifier: DOID:0111249
Synonyms: COB1; coloboma, cleft lip/palate and mental retardation syndrome; coloboma-microphthalmos syndrome; coloboma-microphthalmos syndrome associated with sensorineural hearing loss, hematuria, and cleft lip/palate; ocular coloboma with or without hearing impairment, cleft lip/palate, and/or impaired intellectual development; ocular coloboma with or without hearing impairment, cleft lip/palate, and/or mental retardation
Parent terms: is a autosomal dominant disease; is a sensorineural hearing loss; is a intellectual disability; is a coloboma; is a syndrome; is a cleft palate; is a Hearing Loss; is a cleft lip
Evidence codes: IAGP association of genotype and phenotype

Associated genes (1):
- YAP1 (Yes1 associated transcriptional regulator): implicated, IAGP
